Organism: Escherichia coli K-12
Source: Gene Ontology annotations
Aspect: biological process
Evidence codes: IBA biological aspect of ancestor; IEA electronic annotation; IMP mutant phenotype

Genes annotated directly (5):
- fadA (3-ketoacyl-CoA thiolase): acts upstream of or within, IMP PMID:4928881
- fadB (multifunctional enoyl-CoA hydratase, 3-hydroxyacyl-CoA epimerase, Delta(3)-cis- Delta(2)-trans-enoyl-CoA isomerase, L-3-hydroxyacyl-CoA dehydrogenase): involved in, IEA
- fadE (acyl-CoA dehydrogenase): acts upstream of or within, IMP PMID:4928881
- tesB (acyl-CoA thioesterase II): acts upstream of or within, IMP PMID:18702504 | involved in, IBA
- yciA (acyl-CoA thioesterase YciA): involved in, IBA

Further genes annotated to more specific terms (24):
fadK, prpD, ydiR, fadI, prpE, prpB, ydiO, acnB, prpC, scpB, caiD, paaF, ygcQ, paaJ, paaH, caiA, fixB, fadM, fadJ, fadH, fadD, prpR, oxc, paaG

GO term: fatty acid catabolic process
The chemical reactions and pathways resulting in the breakdown of a fatty acid, any of the aliphatic monocarboxylic acids that can be liberated by hydrolysis from naturally occurring fats and oils. Fatty acids are predominantly straight-chain acids of 4 to 24 carbon atoms, which may be saturated or unsaturated; branched fatty acids and hydroxy fatty acids also occur, and very long chain acids of over 30 carbons are found in waxes.
Identifier: GO:0009062
Synonyms: fatty acid breakdown; fatty acid catabolism; fatty acid degradation
Parent terms: is a fatty acid metabolic process; is a lipid catabolic process; is a monocarboxylic acid catabolic process
Child terms with annotated genes: fatty acid alpha-oxidation (1); fatty acid beta-oxidation (20); short-chain fatty acid catabolic process (6)
